regulation of angiogenesis
Homo sapiens, Harmonizome dataset GO Biological Process Annotations 2015

Any process that modulates the frequency, rate or extent of angiogenesis. (Gene Ontology, GO_0045765)

Link: http://amigo.geneontology.org/amigo/term/GO:0045765
Set type: biological process

Genes (190):
FGF16, C6, CCR2, SERPINF1, PTGS2, AMOT, TSPAN12, ANGPT4, RHOB, FOXC1, CCR3, SASH1, ADGRB3, FGF1, GHRL, ROCK1, HHEX, THBS1, CXCL8, F3, SPHK1, SEMA5A, RRAS, CXCL10, TNMD,
ERBB2, PLCG1, CCBE1, IL1B, CYSLTR1, TBXA2R, TEK, BTG1, PPP1R16B, OPTC, MYDGF, C3AR1, ITGB2, HYAL1, MAP2K5, PRKD1, COL4A3, GDF2, UTS2, CCL11, RGCC, NPR1, HMOX1, ANGPTL3, FGF2,
KDR, PTPRM, CYSLTR2, PROK1, KLF4, C3, DLL4, PLXND1, TGFBR2, ISL1, PTK2B, GTF2I, CXCR2, RUNX1, SFRP1, CX3CR1, CIB1, IL1A, CHI3L1, ANXA3, MTDH, ETS1, HDAC5, ADGRA2, HGF,
SRPX2, KRT1, SEMA3E, TIE1, FOXC2, PRKCA, RAMP2, WARS1, AGGF1, PTGIS, MMRN2, RNH1, NF1, SULF1, EFNA1, ERAP1, HDAC9, EPHA1, SFRP2, CXCL13, SEMA4A, HSPB1, CNMD, GATA6, PDE3B,
UTS2R, COL4A2, PGF, SERPINE1, STAB1, PF4, APOH, GATA4, LRG1, ADD1, PIK3R6, CRHR2, DAB2IP, CCL2, NOTCH1, MAPK7, TNFAIP3, TWIST1, PDCD6, ADGRB1, KRIT1, THBS2, C5, PRKD2, FLT1,
DDAH1, CTNNB1, HIF1A, ROCK2, PDCD10, SPARC, ANGPTL4, SPINK5, NR2E1, EPHA2, GATA2, NODAL, ENPP2, ACVRL1, ADM, ALOX12, CAMP, GREM1, HDAC7, RLN2, CX3CL1, FASLG, CYP1B1, CCL24, HRG,
CMA1, CD34, HIPK2, IL6, TNFRSF1A, WNT5A, ID1, FGF18, AQP1, THBS4, HTATIP2, ITGB1BP1, VEGFC, RAPGEF3, CTSH, SP100, FOXO4, EMP2, STAT1, NOS3, AGT, ADGRB2, VEGFA, EGLN1, NPPB,
HOXA5, PDCL3, KLK3, PRKCB, HIPK1, TNFRSF12A, IL17F, BRCA1, VASH2, PML, ADM2, TMIGD2, ANGPT2, ECM1, VASH1
